# release of cytochrome c from mitochondria

Organism: Homo sapiens
Source: Gene Ontology annotations
Aspect: biological process
Evidence codes: IBA biological aspect of ancestor; IC inferred by curator; IDA direct assay; IEA electronic annotation; IGI genetic interaction; IMP mutant phenotype; ISS sequence or structural similarity; NAS non-traceable author statement

The process that results in the movement of cytochrome c from the mitochondrial intermembrane space into the cytosol, which is part of the apoptotic signaling pathway and leads to caspase activation.

Genes annotated directly (16):
- SFN (stratifin): involved in, IDA PMID:11574543
- PMAIP1 (phorbol-12-myristate-13-acetate-induced protein 1): involved in, IEA
- CASP2 (caspase 2): involved in, IDA PMID:12065594
- BOK (BCL2 family apoptosis regulator BOK): involved in, IDA PMID:27505430; IBA
- BCL2 (BCL2 apoptosis regulator): involved in, NAS PMID:9027314; IBA; IEA; ISS PMID:9843949
- FZD9 (frizzled class receptor 9): involved in, ISS
- CLU (clusterin): involved in, IC PMID:16113678
- GGCT (gamma-glutamylcyclotransferase): involved in, IMP PMID:16765912
- BAK1 (BCL2 antagonist/killer 1): involved in, IDA PMID:16199525; IGI with UniProtKB:O08734 PMID:21041309; IDA PMID:9843949; IBA; 1 more
- SMAD3 (SMAD family member 3): involved in, IEA
- BAX (BCL2 associated X, apoptosis regulator): involved in, IDA PMID:16199525; IDA PMID:17052454; IDA PMID:25609812; IDA PMID:9843949; 2 more
- BID (BH3 interacting domain death agonist): involved in, IDA PMID:17052454; IEA
- BBC3 (BCL2 binding component 3): involved in, IDA PMID:11463392; IBA
- SOD2 (superoxide dismutase 2): involved in, ISS
- BCL2L1 (BCL2 like 1): involved in, IDA PMID:9843949; IBA
- TIMM50 (translocase of inner mitochondrial membrane 50): acts upstream of or within, IDA PMID:15044455

Genes annotated directly: involved in, IBA (4):
- BCL2L10 (BCL2 like 10)
- MCL1 (MCL1 apoptosis regulator, BCL2 family member)
- BCL2A1 (BCL2 related protein A1)
- BCL2L2 (BCL2 like 2)

Complexes and other annotated entities (1):
- Caspase-2 complex: involved in, IDA PMID:12065594

Identifier: GO:0001836
Parent terms: is a apoptotic mitochondrial changes; part of apoptotic signaling pathway
